TGIF2 (TGFB induced factor homeobox 2)
Homo sapiens, ChEA3 tissue library, prostate

Content: genes co-expressed with the factor in samples of this tissue

Co-expressed genes (300):
CDK4, ANKRD13B, FBXW9, KHDC1L, EPOP, BIK, RCC2, CH507-9B2.3, B4GALNT4, AC006539.2, TFAP2C, GATAD2A, KDM1A, TRAP1, TIMM17B, GID8, PES1, ECSIT, HDHD5, RBM38, COLGALT1, ZSWIM3, MED26, ZNF324B, ALDH18A1,
EIF3D, LGMNP1, ZNF581, PLEKHJ1, TGIF2-RAB5IF, HBQ1, SMARCB1, STK11, ZCCHC3, COL9A3, PTDSS2, RP3-323B6.1, DDX49, MTMR1, USP41P, RPS5, HAUS7, ISM2, H2BC9, SSBP4, RPL39, AL133244.1, NPM3, RP11-101E3.5, KREMEN2,
ALKBH2, TRABD, SPATA2, RAB36, EXOSC5, RP11-436J20.1, MTCO1P42, UBL4A, PSMD13, SINHCAF, DRG2, AP1M2, POLR1D, RNASEH2A, NIPSNAP1, MCRIP2, B4GAT1, MVB12A, TRMU, R3HDM4, AMER1, PGK1, MRPL28, UBAC2, DPP3,
AHCY, MYC, MACROD1, NT5DC2, TSFM, OLIG1, PIERCE1, DLL3, UNG, ST14, HMGN2P6, H3C8, CNN2P4, LHX5, RP11-775L16.1, MRPL21, APBA2, RPSAP14, MKS1, RCOR2, CHCHD2, RP5-961K14.1, ARMC6, GLS2, WNT3A,
REC8, PLD6, NOXO1, MRPS26, HMX2, RP11-259P6.3, RAE1, DDX28, KCNB2, H2AC25, MTFP1, AP000349.1, AP000349.2, ZNF416, PTK7, PLOD1, ALDOC, PEDS1, PDXP, LARGE2, SLC25A5, RP11-1036E20.7, EGLN3, RP11-651P23.4, CNOT9,
NDUFS3, EEF2, NME2, PHB2, CDK5RAP1, MRPL11, UBE2E1, OLIG2, STK35, NAA10, TP53, SNRNP40, BORCS8-MEF2B, EEF1GP1, RPS9, SPG21, SOX2, ETV4, NDUFB7, NT5C3B, FASTKD4, ATPAF2, TTI1, CTD-3020H12.3, RP11-889L3.4,
FKBP10, GTPBP3, NKX1-2, CENPV, ISOC2, DLG3, MIF, PSMG3, RP11-154D3.1, GTF3A, CH507-9B2.5, SLC41A3, SLC6A2, PPFIA3, OVOL3, NCF4, HMX3, CDC20P1, NMU, PRELID1P1, MRPL23, NDUFB11, P3H4, TAF11, RP4-738P11.4,
FAM81A, MRPL10, GDPD1, SNRPA, MYCN, RP11-159J3.1, BRAT1, FBXO46, KLHDC3, POLD2, KATNB1, DNMT3B, PIH1D1, RPL36A, PRR22, H1-3, LANCL3, KISS1R, HEPACAM2, MRPS34, RPL18A, TOMM22, TUBB2B, RHBDD3, YDJC,
BABAM1, GMEB2, RRP9, POLR2F, ATP5MC1, PAM16, MCAT, ELAVL1, SLC25A19, KXD1, WNT10A, AAR2, SLC25A39, RSPO4, SDHAF1, RPL3, PSD2, RPUSD1, PEX5, SMARCD2, DMRTB1, FOXRED1, DEPDC5, TSEN54, MGAT5,
NONO, FRAT2, RCC1, NELFCD, PATZ1, SERPINA9, CBX2, DAZ2, POU2AF2, WDR38, NHP2, NUP85, RPUSD2, NPBWR1, ADORA2B, KDM2B, PEX16, NME1, RPL7A, RP11-468N14.1, BAX, NDUFV1, F12, TBX1, MCM2,
PCSK9, ST3GAL4, GTF3C5, ZNF485, NAT14, H3C3, RETREG3, RPUSD4, BLMH, PRMT1, NXT1, RPL18, EARS2, POU2F3, DDX39A, RFXANK, PFDN4, ERI3, DCTPP1, CNNM1, RSAD1, CENPB, LPAR2, POLR1C, ZNF488,
HACL2, CTD-2192J16.15, NDUFAB1, DNAL4, ZBED4, ZNF584, CTC-458A3.1, CDCA7L, GPRIN2, AK8, ADA, NDUFA13, RPS3, GALK1, H1-1, TBKBP1, RGS21, MSL3B, SMARCA4, PIK3R5, ASS1, CPA5, PIMREG, AC073900.4, PDCL2
